calcium ion import
Macaca mulatta, Gene Ontology annotations

The directed movement of calcium ions into a cell or organelle.

Identifier: GO:0070509
Synonyms: calcium ion uptake
Parent terms: is a calcium ion transport
Child terms with annotated genes: calcium ion import across plasma membrane (16)
Aspect: biological process
Evidence codes: IBA biological aspect of ancestor; IEA electronic annotation

Genes annotated directly (3):
- CACNA1H (calcium voltage-gated channel subunit alpha1 H): involved in, IBA; IEA
- CACNA1G (calcium voltage-gated channel subunit alpha1 G): involved in, IEA; IBA
- CACNA1I (calcium voltage-gated channel subunit alpha1 I): involved in, IBA

Genes annotated directly: involved in, IEA (12):
CACNA1D, TRPV4, SLC24A2, CACNB2, TRPC4, SLC8A1, MCUR1, MICU1, GCK, ATP2A1, CALHM2, SLC24A5

Further genes annotated to more specific terms (13):
- CACNA1A (calcium voltage-gated channel subunit alpha1 A)
- CACNA1B (calcium voltage-gated channel subunit alpha1 B)
- CACNA1C (calcium voltage-gated channel subunit alpha1 C)
- CACNA1E (calcium voltage-gated channel subunit alpha1 E)
- CACNA1F (calcium voltage-gated channel subunit alpha1 F)
- CACNA1S (calcium voltage-gated channel subunit alpha1 S)
- SLC24A4 (solute carrier family 24 member 4)
- TRPM1 (transient receptor potential cation channel subfamily M member 1)
- TRPV1 (transient receptor potential cation channel subfamily V member 1)
- TRPV2 (transient receptor potential cation channel subfamily V member 2)
- TRPV3 (transient receptor potential cation channel subfamily V member 3)
- TRPV5 (transient receptor potential cation channel subfamily V member 5)
- TRPV6 (transient receptor potential cation channel subfamily V member 6)
